NR2E3 (nuclear receptor subfamily 2 group E member 3)
Homo sapiens, ChEA3 tissue library, osteoblast

Content: genes co-expressed with the factor in samples of this tissue

Co-expressed genes (300):
SLC9A6, FHIP2A, ULK2, OR2C3, ANKRD13C, SGMS2, LPGAT1, MAN1A2, PLEKHG4, FBXL17, CLCC1, ARHGEF12, YTHDC2, NPIPA8, USP38, DCAF17, ITSN2, RP11-113D6.10, CPEB2, CPNE3, ZNF558, RP11-585F1.6, NCKAP1, CAMSAP2, ZNF800,
SGMS1, SCYL2, SLC35F4, EBLN2, RNF139, RABGEF1, CRHR2, LMBR1, GNAQ, AC244489.1, ZNF12, TMEM87A, PEAK1, ELK4, VPS54, FBXO11, ZNF548, PDE5A, RIMKLB, TRAPPC11, MIA3, RALGAPB, FKTN, PRDX1P1, SLC66A3,
IDE, SLC37A3, STAM2, RAB3GAP1, SOS2, TRAPPC8, ZNF287, FBXO3, SLC30A4, ZNF615, ZNF449, PIGN, FCHSD2, BMPR1A, PAFAH1B1, HYCC2, ZFAND4, RALGAPA1, SCAF11, ZNF441, DPP8, GHRL, KIDINS220, IRAK4, VPS36,
SLK, FBXO33, UBR2, LATS1, RP1-272E8.1, LPP, ROCK2, GSK3B, DOP1A, KDM1B, ZNF17, CFAP97, CTTNBP2NL, SEL1L, CRYZP1, MTDH, MON2, ZMYND11, KYAT3, TBC1D19, AKT3, SMIM14, ZHX1, MAPK1, ZNF398,
KIAA0232, PLGLB1, HECTD1, OGA, AHCYL2, CROT, RNF19A, ATP11B, UBE4A, AGL, MPDZ, RIPK1, NAA30, ZNF655, RP11-434D2.10, NFIB, NCOA2, ZNF189, ATRN, ZDHHC21, EFR3A, CYP1B1, CSPP1, RANBP9, TNKS2,
TM9SF2, TMEM168, BRAF, DSTYK, ETAA1, FNBP1, BNIP2, LAMC1, PRKAR1A, SPAST, RP11-777F6.3, XPNPEP1, OTUD4, RAPGEF2, CPD, RP11-508N22.9, ZNF112, CR2, VCAN, ADD3, PRKG1, C21orf140, BRD10, PPM1A, FZD7,
PTPRG, SLC71A1, NF1, GOLM2, SYNJ2, ZRANB1, AL138706.1, RP11-110I1.5, PRDM16, RP11-295P9.13, LRRC37A16P, IGLV5-52, B3GAT2, RC3H2, MAP4K5, KLHL9, ADAM10, C4BPA, INPP4A, SPTBN1, CILK1, TAF1, ARFIP1, USP47, FBXW2,
SLC38A2, TBCEL, DCLK1, PCDHGB3, PRDX3P1, PLEKHA8, RBAK, CAPRIN2, MYSM1, CTD-2010I16.1, ABHD13, ZNF671, AFF4, RP11-537E18.1, PHKB, AP4E1, PARVA, SLC4A4, MYOF, WDR11, ZXDB, MS4A3, ZDHHC17, ZBED5, TJP1,
ZFP3, SETX, REEP3, XPR1, YAP1, OCLM, ZNF81, DNAJC10, NR1D2, ZFP28, SUN1, DNAJB14, ZYG11B, ZNF329, STX6, HCG9P5, ALS2, TBC1D3P5, ZNF879, CNTNAP5, SOS1, USP34, KIFAP3, RNF103, FARP2,
EIF4EBP1P1, NRG4, EIF4E3, ATP11C, TMEM117, RP3-425C14.6, SNX30, TRAK1, AKAP11, CLTC, CALD1, RNASEL, GALNT1, NHS, DPY19L3, SECISBP2, ITFG1, MARCHF7, FAM8A1, NAP1L3, ZNF354C, PIKFYVE, SUDS3, AHR, MAP2K4,
CCNT2, HOOK3, THBS2, FSTL1, BPTF, DICER1, IL13RA1, ERAP1, ERCC6, KCTD3, RP11-848P1.9, KLHL20, ATOSA, DESI2, PP2D1, FAM91A1, TMED10, ZNF662, NIPBL, TPP2, DAAM1, TRIM4, ZNF134, MBNL1, CLOCK,
MED23, PPP2R5A, OFD1, BACE1, FBN1, SESTD1, AP1G1, KMT5B, RELCH, RPS6KA3, ZNF45, MFAP3, MYO1E, CMTR2, HGSNAT, TEAD1, MORC3, ZNF197, USP24, CCDC39, PDLIM5, ZNF705A, EXOC8, SETD2, PEX1
